Organism: Drosophila melanogaster
Source: GTRD 18.06
Method: at least one ChIP-seq meta-cluster of the factor in the promoter, -1000 to +100 bp from the transcription start site

Bound genes (934):
RpS5a, mei-41, lncRNA:CR45643, wake, CG8306, Charon, Atg2, Cyt-c1L, Polr2H, PIG-M, CG4707, scny, Pal1, mRpS23, svr, Lamtor3, eIF6, l(3)72Dn, CG10602, MICAL-like, Keap1, CG5611, sti, CG9147, Mnat9,
CG4658, AP-1sigma, CG33116, TH1, lncRNA:CR44503, HmgZ, Pyroxd1, CG4558, mRpL34, dsx-c73A, Reck, lncRNA:CR43650, PIG-G, CG7601, CG17896, CHMP2B, mRpL20, ND-ASHI, CG34417, CG1907, Mal-A5, Karl, Gprk2, CG43658, CG4586,
Art3, elav, FBgn0035416, CG15784, l(1)G0320, CG13018, Pdrg1, asRNA:CR44429, Fer1HCH, Mtl, FBgn0259705, CAH3, mRpS10, lncRNA:CR44498, lncRNA:CR45693, OtopLa, snoRNA:Or-CD11b, ced-6, CG5953, Tmx3, Boot, CG9288, Elp6, Golgin97, cpo,
kud, RpL23A, RhoGAP16F, CG31224, CG5098, FBgn0264816, bgcn, PKD, GstE13, DUBAI, PIG-L, C1GalTA, Lmpt, CG3104, CG10068, CG42671, CG8419, CG18622, lncRNA:CR43287, Dtwd2, Fem-1, CG8188, l(2)k09848, Hat1, CG10747,
CG10433, ND-SGDH, Atpalpha, RpL14, tutl, GNBP3, snoRNA:Psi28S-2949, MED15, alc, Ino80, CG1602, Glyp, par-6, FBgn0265180, CG18476, Arl1, CG5805, gb, CG4887, spoon, CG17271, CG4766, tRNA:Tyr-GTA-1-8, lncRNA:CR45650, CG7183,
CG32590, CG1275, CG13896, Polr3E, asRNA:CR44512, ND-24, lncRNA:CR44017, Sbat, Toll-7, Ercc1, CG6276, spn-A, Vinc, RpL32, fws, CG13887, chn, yps, Hsp83, Ing5, CG32767, POSH, CG2211, Dpit47, pbl,
dco, CG10077, CG8360, CG3698, CG13185, CG13531, lncRNA:CR44867, CG7071, RpL23, CG43783, Kah, gce, mir-4981, RanGAP, CG31789, Rgl, mRpL24, Cap-D2, RpL24, Rrp40, Tmem18, CG4593, Ufc1, CG13016, REPTOR,
Tcs5, htl, Mppe, CG18128, eIF1, SsRbeta, CG5846, EMC6, caly, Hsp27, CG12702, pont, scat, Mad, Lectin-galC1, Cds, CG2004, Atat, CG4496, ben, Nhe3, eIF2Bbeta, CG10147, CG9921, CG43295,
CG14965, CG14434, lncRNA:CR45593, CG1943, CG1142, Fur1, CG34056, lncRNA:CR45906, mir-9378, ninaG, snoRNA:Me28S-G3255a, CG3857, RabGGTb, snoRNA:Psi18S-1295, lncRNA:CR44366, CG10600, bic, CG8036, Hpf1, asRNA:CR45999, Syx4, trio, CG1640, CG7988, nrv1,
Gcn5, CG7737, CG12643, Act5C, CG14174, spi, Ent2, CG14968, mRpL23, CG31431, Acbp1, E(spl)m7-HLH, CG6565, Afg3l2, Rab39, CG3744, Hsc70-4, RpS4, Flo2, Sox14, Ssl1, Alh, CG32982, ph-d, pre-mod(mdg4)-W,
CG10098, lncRNA:CR34335, CG8353, AnxB10, CG11151, CG8034, sea, tRNA:Leu-CAA-2-2, FBgn0259704, MRP, CG32115, CG33229, nej, lncRNA:CR32660, CG11357, Grip71, Fbxl4, Mur2B, lncRNA:CR45668, rdgB, Adgf-A2, app, Cox17, CG7627, CG8320,
CG7632, P5CDh1, lncRNA:CR44222, mrj, RpL28, pdgy, SMC6, Polr2B, tRNA:Ile-AAT-1-9, tst, asRNA:CR44892, IntS6, Ran, HPS1, lncRNA:CR44339, snoRNA:Psi28S-2444, CG8067, asRNA:CR45908, CG18428, Rtel1, wrd, SNF4Agamma, Pex10, mtSSB, His3.3A,
GlcT, Bdp1, brk, CG42260, Dsp1, CG10527, Mob2, Ac78C, Pdp, CG10555, CG7148, tank, nxf4, Ada3, bowl, fliI, Fdh, CG4596, mgr, CG44286, CG31635, hdm, pigs, lncRNA:CR45168, Tsp3A,
bbg, CG5815, snoRNA:Irbp-a, D19B, CG9801, Irbp, CG4598, ND-MWFE, Spec2, CG11309, COX5B, Nepl19, Setd3, AsnS, blw, Best1, asRNA:CR46005, ThrRS, LeuRS-m, trol, osp, twz, CG13901, corolla, l(3)psg2,
Atet, Fbw5, lncRNA:CR44723, CG10383, CG7379, asRNA:CR44065, lncRNA:CR45595, didum, FBgn0259700, rdx, tRNA:Tyr-GTA-1-7, CG7943, CG44040, CG2100, Aef1, Mgstl, CG12877, CG8389, CG15387, mgl, Ugalt, pico, Fhos, lncRNA:CR44651, CG10584,
lncRNA:CR46036, CG9471, E(z), Nopp140, Atg4b, org-1, CG5541, NimC4, Vps33B, CG3437, CG5167, CG13631, FucTB, snoRNA:Psi28S-3327a, CG13921, Bug22, scaRNA:MeU1b-A234, lama, CG44569, Pgm1, CG10628, Tnpo-SR, CG32176, lncRNA:CR45251, eIF4EHP,
RpL22, Piezo, Vha100-2, Kank, CG8892, Helz, tamo, Ip6k, moody, CG7536, spri, tefu, CG3552, CG42240, prage, CG5885, phr6-4, GCS2beta, Ctf4, Pih1D1, Muted, Ciao1, snoRNA:U49:66Db, mars, Phs,
CG31381, Tusp, CG3792, CG3009, RpL34b, Dph1, pre-mod(mdg4)-Y, CG12093, RpL11, sls, CG42361, JMJD6, NK7.1, dpa, RpS10b, TppII, CG4467, CG2930, Idh3g, CG12402, mlt, CG2608, lncRNA:CR31840, larp, CG42353,
CG8372, CG11089, AANATL7, CG9498, snoRNA:Psi28S-2562, tin, CG4743, CenG1A, pre-mod(mdg4)-C, CG45064, Rtnl1, spidey, CG5131, Sirt6, CG1785, anox, Dus2, Irbp18, Cht11, CG5910, shep, Stt3A, CG6204, Jwa, bves,
Rme-8, Eno, lncRNA:CR42657, CG7369, Lon, scaRNA:MeU5-C46, CG42394, CG10338, CG3032, CG6415, CG42268, Sptz, gro, PIG-F, aos, Tsp5D, Wdr37, CG10660, snoRNA:Me28S-U2134a, l(3)04053, mRpL41, lncRNA:CR43963, CG15646, Nepl20, hebe,
CG7668, ERR, pre-mod(mdg4)-AE, CG32276, rdgC, lncRNA:flam, Chchd2, Sesn, mthl1, lncRNA:CR43716, Tina-1, asRNA:CR45804, Rpp14a, Hibch, frc, Usp16-45, CG1827, mbl, asRNA:CR45928, CG42327, Brf, dnc, Gdap2, tRNA:Val-TAC-1-1, Pde6,
Pex11ab, CG10947, CG34231, CG2656, Uhg4, Atg18a, Taf4, Dph4, Mef2, bark, E(spl)m3-HLH, Ccs, CG7950, RpS28b, CG10413, amon, NaCP60E, CG32100, Msp300, Cyp310a1, Hmt4-20, SNRPG, Bub3, CG7639, lncRNA:CR44365,
CG2258, sotv, lncRNA:CR44619, CG3638, RabGGTa, RpS21, HemK2, CG4592, Chro, Mkk4, ITP, orb2, bbx, CG14100, Gorab, cact, RpS27, Pi3K21B, Hem, SLIRP1, Ptpmeg2, Coq4, MFS10, CG14050, Prps,
CG6345, Treh, CG14036, sau, Xe7, aph-1, CG31174, Regnase-1, CG43293, CG4497, unc-5, CG1607, LRP1, Dysb, gish, yin, RnrS, CG32243, Faf2, p38a, APP-BP1, CIA30, CG18178, CHES-1-like, CG1635,
orb, CG32022, CG44838, px, Src64B, fl(2)d, CG1792, Fkbp14, CG30411, Drat, lncRNA:CR43644, E(spl)mdelta-HLH, Hs2st, CG14762, Vha16-5, CG6966, CG5254, tral, Atg17, CG12299, Hr96, Kap-alpha3, Reph, CG17075, Cnep1r2,
pre-mod(mdg4)-AB, Lip4, SLIRP2, cnn, pyx, CG9522, RhoGAP93B, Dus3, rdog, RpS20, tty, for, Obp99b, CG31808, Rdh1, lncRNA:CR33218, CG7330, slv, lncRNA:CR42862, betaggt-I, CG3609, CG12099, Rdh, InR, barc,
Ns2, FBgn0037010, CG17646, Mer, CG13101, Eip75B, sds22, CG32182, snoRNA:Or-CD11c, Smg5, pre-mod(mdg4)-AD, magu, CG32161, CG42379, ZnT63C, CG8079, CAP, CG4338, SkpA, CG32436, CG10165, SMC2, RpL41, Snapin, Gmd,
bcd, CG42360, sm, MFS18, CG31145, CG7099, Acsf2, CG13390, Nup37, htk, row, CG7849, Cp190, Timp, asRNA:CR46145, Dic1, ReepA, CG11964, CstF64, Prx6a, MFS15, CG9948, CG8132, Gapdh2, ver,
CG12935, pre-mod(mdg4)-V, CG10467, 140up, pre-mod(mdg4)-E, Cyp9f2, chas, Dh31-R, tmod, lncRNA:CR44149, CG12316, Pomp, imd, RhoGAP68F, Kmn2, Nubp2, stv, CG14352, tyn, pes, Tob, tacc, RpL13A, loj, lncRNA:CR45321,
CG42381, l(2)gd1, CG12194, CG43736, l(3)L1231, eEF1gamma, TfIIB, Tsp42El, CG4042, CG2698, CG45065, RasGAP1, psidin, asRNA:CR45682, lncRNA:CR44810, CG5757, CG2921, Sur-8, FBgn0086031, CG1227, Zcchc7, CG11857, mtd, lncRNA:CR45645, CG1965,
CG9743, Dys, Oatp30B, Aptx, CG15771, Or88a, cm, U2af50, CG11267, CG9004, Eogt, CG13339, PIG-Q, Fer2LCH, CG14610, Reps, CG8142, Bulli, CG42837, Ucp4A, NC2alpha, Phyhd1, snoRNA:Or-CD11a, Sk2, CG18549,
papi, CG17834, Rpt6, CG17574, mrt, asRNA:CR43243, CG42808, CG34126, Btk, Z600, Nuak, Tsp42Eg, lncRNA:CR43399, CG8788, Lipt1, cu, mir-375, Doa, Sptr, pre-mod(mdg4)-U, MYPT-75D, CG34038, swa, asRNA:CR44996, Ldh,
Atf3, FBgn0031842, sgg, lncRNA:CR45345, CG7394, cuff, lncRNA:CR44331, CG42380, FBgn0028336, Gga, Dci, sloth2, chif, Coq7, Icmt, CG6178, CG1236, jigr1, Alg3, out, CR15345, dpr14, Mon1, IFT52, IleRS,
Rpn5, SLC5A11, Trmt6, Grx5, snoRNA:Or-aca5, Seipin, lncRNA:CR44966, aru, CG1662, sut1, Dp1, CR42875, Kal1, CCHa1-R, CG9399, dsd, CG4297, CG3587, sloth1, Cdc16, CG14757, CG7841, CG1105, Gs2, NFAT,
Ype, Ama, Trp1, CG17294, eIF3c, Nelf-E, brat, lin-52, Hex-A, CG17129, ph-p, CngA, CG42375, CG4829, CG15390, brm, Dg, sp3, CG7694, GluProRS, lncRNA:CR31044, pds5, PAN3, CG14207, Uba2,
Elp5, Son, Amun, Sdb, TRAM, CG15237, RapGAP1, CROT, Rsbp15, cindr, Poxm, lncRNA:CR43704, sff, brwl, Gmppa, E23, nord, mRpS2, CG17778, lncRNA:CR42794, ear, snoRNA:U49:66Da, pre-mod(mdg4)-X, Adck1, RluA-1,
IntS9, snoRNA:Me28S-A982a, Ykt6, CG13876, CG13501, Gk1, CG10479, fray, Patsas, msi, nebu, Hexo2, Rab3GAP1, Ufd4, PNPase, CG6511, Gbs-70E, tzn, CG4860, CG11247, Snx21, FBgn0259234, Ets96B, Pax, FBgn0265191,
AMPdeam, Svil, snoRNA:Me28S-U2134b, stet, Zfrp8, tRNA:Gln-TTG-2-1, Hmbs, Shc, chb

Factor: CG4820 (uncharacterized protein)
